Relations of Homo sapiens ATP10A in curated interaction databases, through Pathway Commons

ATP10A interacts with CLK1 (BioGRID) [PMID 26167880]; HNF4A (BIND) [PMID 14988562]; HNRNPL (BioGRID) [PMID 28611215]; HSPA8 (BioGRID) [PMID 33961781]; NUDCD2 (BioGRID) [PMID 32665550]; TMEM30A (IntAct) [PMID 25947375, 31571211].
ATP10A is in a complex with TMEM30A (IntAct) [PMID 14681455, 20961850, 25947375, 26567335, 27458383, 30509129 and 1 more].